protein-containing complex binding
Nakaseomyces glabratus CBS 138, Gene Ontology annotations

Binding to a macromolecular complex.

Identifier: GO:0044877
Synonyms: protein complex binding
Parent terms: is a binding
Child terms with annotated genes: anaphase-promoting complex binding (3); nucleosome binding (2); G-protein beta/gamma-subunit complex binding (2); ribonucleoprotein complex binding (8); actin filament binding (13); proteasome binding (2); Arp2/3 complex binding (2); mitochondrial proton-transporting ATP synthase complex binding (1); Swi5-Sfr1 complex binding (2); nascent polypeptide-associated complex binding (1)
Aspect: molecular function
Evidence codes: IEA electronic annotation

Genes annotated directly: enables, IEA (4):
CAGL0K00517g, CAGL0M08008g, CAGL0C00495g, CAGL0F00495g

Further genes annotated to more specific terms (35):
AIP1, ASC1, ATP3, CAGL0A00605g, CAGL0C01793g, CAGL0D04730g, CAGL0F00517g, CAGL0F01243g, CAGL0G04895g, CAGL0G05049g, CAGL0G07909g, CAGL0H00869g, CAGL0I01430g, CAGL0I05544g, CAGL0I08195g, CAGL0J01089g, CAGL0J06248g, CAGL0J08206g, CAGL0K01595g, CAGL0K02783g, CAGL0K03487g, CAGL0K07095g, CAGL0L05390g, CAGL0L06578g, CAGL0L08338g,
CAGL0L08624g, CAGL0M03751g, CAGL0M06391g, CAGL0M12595g, CHD1, COF1, DMC1, GPA1, ISW2, TIF6
